positive regulation of skeletal muscle tissue growth
Rattus norvegicus, Gene Ontology annotations

Any process that activates, maintains or increases the rate of skeletal muscle growth.

Identifier: GO:0048633
Synonyms: up regulation of skeletal muscle growth; up-regulation of skeletal muscle growth; upregulation of skeletal muscle growth
Parent terms: is a regulation of skeletal muscle tissue growth; is a positive regulation of developmental growth; is a positive regulation of skeletal muscle tissue development
Regulates: positively regulates skeletal muscle tissue growth
Aspect: biological process
Evidence codes: IEA electronic annotation; IMP mutant phenotype; ISO sequence orthology; ISS sequence or structural similarity

Genes annotated directly (6):
- Mtm1 (myotubularin 1): acts upstream of or within, ISO
- Rps6kb1 (ribosomal protein S6 kinase B1): involved in, IMP PMID:16408196
- Actn3 (actinin alpha 3): involved in, IEA; ISO
- Adrb2 (adrenoceptor beta 2): involved in, IMP PMID:16177600
- Igf2 (insulin-like growth factor 2): involved in, ISO
- Dll1 (delta like canonical Notch ligand 1): involved in, ISS; ISO
